# CD4 T cells, Cerebrospinal fluid

Organism: Homo sapiens
Source: singleCellBase
Tissue: Cerebrospinal fluid

Markers, PMID 31937773 (2):
CD4, IL7R

Markers, PMID 32859762 (5):
CCR7, CD3DIL7R, CD3E, CD4, TRAC

Papers: Integrated single cell analysis of blood and cerebrospinal fluid leukocytes in multiple sclerosis | A pathogenic and clonally expanded B cell transcriptome in active multiple sclerosis
